GO term: negative regulation of transcription by RNA polymerase I
Species: Saccharomyces cerevisiae S288C
Database: Gene Ontology annotations
Description: Any process that stops, prevents, or reduces the frequency, rate or extent of transcription mediated by RNA polymerase I.
Identifier: GO:0016479
Synonyms: down regulation of transcription from RNA polymerase I promoter; down-regulation of transcription from RNA polymerase I promoter; downregulation of transcription from RNA polymerase I promoter; negative regulation of transcription from Pol I promoter; negative regulation of transcription from RNA polymerase I promoter
Parent terms: is a regulation of transcription by RNA polymerase I; is a negative regulation of DNA-templated transcription
Regulates: negatively regulates transcription by RNA polymerase I
Child terms with annotated genes: negative regulation of transcription elongation by RNA polymerase I (2)
Aspect: biological process
Evidence codes: IMP mutant phenotype

Genes annotated directly (8):
- RIO1 (protein kinase RIO1): involved in, IMP (happens during mitotic anaphase) PMID:25851096
- CDC14 (phosphoprotein phosphatase CDC14): involved in, IMP PMID:19158678
- PHO23 (Pho23p): involved in, IMP PMID:19270272
- RXT3 (Rxt3p): involved in, IMP PMID:19270272
- SIN3 (transcriptional regulator SIN3): involved in, IMP PMID:19270272
- SAP30 (Sap30p): involved in, IMP PMID:19270272
- UME1 (Ume1p): involved in, IMP PMID:19270272
- RPD3 (histone deacetylase RPD3): involved in, IMP PMID:14609951; IMP PMID:19270272

Further genes annotated to more specific terms (2):
SPT4, SPT5
